# Highly expressed in Smooth muscle cell pulmonary artery

Organism: Mus musculus
Source: miEAA, Cellular miRNAome Highly expressed mature

microRNAs (11):
- mmu-miR-125b-5p
- mmu-miR-22-3p
- mmu-let-7f-5p
- mmu-miR-221-3p
- mmu-miR-10a-5p
- mmu-miR-99b-5p
- mmu-let-7c-5p
- mmu-miR-21a-5p
- mmu-miR-26a-5p
- mmu-miR-100-5p
- mmu-miR-27a-3p
